API5 (Homo sapiens): relations recorded in curated interaction databases

API5 interacts with ACIN1 (IntAct/BioGRID) [PMID 19387494, 27684187]; ACO2 (BioGRID) [PMID 27684187]; ACTB (BioGRID) [PMID 35831314]; ADSL (BioGRID) [PMID 22863883]; ANG (IntAct) [PMID 28777577]; ARHGAP36 (IntAct/BioGRID) [PMID 32203420]; ATXN10 (IntAct) [PMID 32814053]; BAG3 (BioGRID) [PMID 23824909]; BAP1 (BioGRID) [PMID 35446349]; BCR (IntAct/BioGRID) [PMID 32707033]; BICDL2 (IntAct/BioGRID) [PMID 32296183]; BIRC3 (BioGRID) [PMID 30948266]; BRD4 (BioGRID) [PMID 32416067]; BSG (BioGRID) [PMID 34709727]; CALM1 (BioGRID) [PMID 27684187]; CALM2 (BioGRID) [PMID 27684187]; CALM3 (BioGRID) [PMID 27684187]; CCND2 (BioGRID) [PMID 27371349]; CDC5L (BioGRID) [PMID 20467437, 27684187]; CEP112 (IntAct/BioGRID) [PMID 30021884]; CFTR (IntAct) [PMID 36012204]; CHD1L (BioGRID) [PMID 19661379]; CHD3 (BioGRID) [PMID 28977666]; CHD4 (BioGRID) [PMID 28977666]; CKB (BioGRID) [PMID 35831314].
API5 interacts with CPSF6 (BioGRID) [PMID 35271311]; CTNNB1 (BioGRID) [PMID 27684187]; DCUN1D1 (IntAct/BioGRID) [PMID 21145461]; DDX27 (BioGRID) [PMID 22939629, 27684187]; DDX39A (BioGRID) [PMID 26344197, 27684187, 35831314]; DDX39B (IntAct/BioGRID) [PMID 30021884, 35271311]; DDX3X (BioGRID) [PMID 27684187]; DHX15 (BioGRID) [PMID 27684187]; DHX9 (BioGRID) [PMID 27684187]; DIMT1 (BioGRID) [PMID 27684187]; DLD (IntAct/BioGRID) [PMID 29128334]; DOCK7 (IntAct/BioGRID) [PMID 32203420]; DRG2 (BioGRID) [PMID 22863883]; EBNA1BP2 (BioGRID) [PMID 22939629, 27684187]; EED (BioGRID) [PMID 24457600]; EGFR (BioGRID) [PMID 28065597]; EHD1 (BioGRID) [PMID 22863883]; EIF4A3 (BioGRID) [PMID 27684187]; EIF6 (BioGRID) [PMID 26344197]; ELAVL1 (BioGRID) [PMID 19322201]; EP300 (BioGRID) [PMID 30110629]; ESR1 (IntAct/BioGRID) [PMID 31527615]; EWSR1 (BioGRID) [PMID 24999758]; EZH2 (IntAct/BioGRID) [PMID 26496610]; FANCD2 (BioGRID) [PMID 31180492].
API5 interacts with FGF2 (HPRD) [PMID 11075807]; FKBP9 (BioGRID) [PMID 22863883]; FRG2 (IntAct/BioGRID) [PMID 30021884]; FXR1 (BioGRID) [PMID 27684187]; GLRX3 (BioGRID) [PMID 26344197]; GNAI3 (BioGRID) [PMID 27684187]; GOLGA2 (BioGRID) [PMID 27684187]; GTF3C4 (BioGRID) [PMID 22863883]; H1-9P (IntAct/BioGRID) [PMID 30021884]; H3C1 (IntAct/BioGRID) [PMID 29568061]; H3C10 (IntAct/BioGRID) [PMID 29568061]; H3C11 (IntAct/BioGRID) [PMID 29568061]; H3C12 (IntAct/BioGRID) [PMID 29568061]; H3C2 (IntAct/BioGRID) [PMID 29568061]; H3C3 (IntAct/BioGRID) [PMID 29568061]; H3C4 (IntAct/BioGRID) [PMID 29568061]; H3C6 (IntAct/BioGRID) [PMID 29568061]; H3C7 (IntAct/BioGRID) [PMID 29568061]; H3C8 (IntAct/BioGRID) [PMID 29568061]; HDGF (BioGRID) [PMID 35831314]; HNRNPA2B1 (BioGRID) [PMID 27684187]; HNRNPH1 (BioGRID) [PMID 26760575]; HNRNPK (BioGRID) [PMID 27684187, 35831314]; HNRNPL (BioGRID) [PMID 27684187, 35831314]; HNRNPM (BioGRID) [PMID 27684187].
API5 interacts with HNRNPU (BioGRID) [PMID 27684187, 35831314]; HTRA4 (IntAct/BioGRID) [PMID 31470122]; HTT (IntAct) [PMID 17500595]; ILF3 (BioGRID) [PMID 27684187, 35831314]; IMPDH2 (BioGRID) [PMID 26344197]; IQGAP1 (BioGRID) [PMID 35831314]; LASP1 (BioGRID) [PMID 25982273]; LMNB1 (BioGRID) [PMID 35831314]; LRRK2 (IntAct) [PMID 31046837]; LSM12 (BioGRID) [PMID 27684187]; LTV1 (IntAct/BioGRID) [PMID 30021884]; MAD2L1BP (BioGRID) [PMID 35831314]; MAPT (IntAct/BioGRID) [PMID 26269332, 35063084, 36634849]; MCM5 (BioGRID) [PMID 26344197]; MCM9 (BioGRID) [PMID 26300262, 26870752]; MLH1 (BioGRID) [PMID 26344197]; NAA38 (BioGRID) [PMID 26344197]; NCBP3 (IntAct/BioGRID) [PMID 32960270, 34079125]; NCL (BioGRID) [PMID 27684187]; NDUFV2 (IntAct) [PMID 32814053]; NMI (BioGRID) [PMID 35831314]; NPM1 (BioGRID) [PMID 27684187]; NT5C2 (BioGRID) [PMID 22863883]; NTRK1 (BioGRID) [PMID 25921289]; NUBP1 (BioGRID) [PMID 22863883].
API5 interacts with NUPR1 (BioGRID) [PMID 32780723]; OGT (BioGRID) [PMID 32994395]; OSGEP (BioGRID) [PMID 26344197]; OSGEPL1 (IntAct/BioGRID) [PMID 30021884]; OTUB1 (IntAct) [PMID 26752685]; OXSR1 (BioGRID) [PMID 22863883]; PABPC1 (BioGRID) [PMID 27684187]; PARP12 (BioGRID) [PMID 27684187]; PCBP1 (BioGRID) [PMID 27684187]; PDCD4 (BioGRID) [PMID 35831314]; PHF5A (BioGRID) [PMID 27684187]; PNN (BioGRID) [PMID 27684187]; POU5F1 (BioGRID) [PMID 26687479]; PPFIBP2 (BioGRID) [PMID 27684187]; PPP2R5C (BioGRID) [PMID 26344197]; PPP2R5E (BioGRID) [PMID 26344197]; PPP6C (BioGRID) [PMID 27684187]; PRAMEF2 (BioGRID) [PMID 34593639]; PRKAB1 (IntAct) [PMID 17353931]; PRKCZ (BioGRID) [PMID 27684187]; PRKN (BioGRID) [PMID 35509820, 35987950]; PRMT1 (BioGRID) [PMID 34728620]; RAD21 (BioGRID) [PMID 22145905]; RARA (BioGRID) [PMID 27684187]; RBM33 (BioGRID) [PMID 35271311].
API5 interacts with RECQL4 (BioGRID) [PMID 29229926]; RNPS1 (BioGRID) [PMID 27684187]; RPL11 (BioGRID) [PMID 27684187]; RPL12 (BioGRID) [PMID 27684187]; RPL13A (BioGRID) [PMID 27684187]; RPL15 (BioGRID) [PMID 27684187]; RPL18 (BioGRID) [PMID 27684187]; RPL21 (BioGRID) [PMID 27684187]; RPL23 (BioGRID) [PMID 27684187]; RPL24 (BioGRID) [PMID 27684187]; RPL27 (BioGRID) [PMID 27684187]; RPL28 (BioGRID) [PMID 27684187]; RPL3 (BioGRID) [PMID 27684187]; RPL35 (BioGRID) [PMID 27684187]; RPL35A (BioGRID) [PMID 27684187]; RPL36 (BioGRID) [PMID 27684187]; RPL4 (BioGRID) [PMID 27684187]; RPL6 (BioGRID) [PMID 27684187]; RPL7 (BioGRID) [PMID 27684187]; RPL8 (BioGRID) [PMID 27684187]; RPLP0 (BioGRID) [PMID 27684187]; RPS15A (BioGRID) [PMID 27684187]; RPS16 (BioGRID) [PMID 27684187]; RPS2 (BioGRID) [PMID 27684187]; RPS3A (BioGRID) [PMID 27684187].
API5 interacts with RPS4X (BioGRID) [PMID 27684187]; RPS8 (BioGRID) [PMID 27684187]; RSRC2 (BioGRID) [PMID 27684187]; RTCB (BioGRID) [PMID 35271311]; SAP18 (BioGRID) [PMID 27684187]; SF3A2 (BioGRID) [PMID 27684187]; SF3B4 (BioGRID) [PMID 27684187]; SF3B5 (BioGRID) [PMID 27684187]; SNRPA (BioGRID) [PMID 35271311]; SNRPB (BioGRID) [PMID 35271311]; SNRPD1 (BioGRID) [PMID 35831314]; SNW1 (IntAct/BioGRID) [PMID 20467437, 27684187]; SOCS6 (IntAct/BioGRID) [PMID 28883622, 30021884]; SOD1 (IntAct/BioGRID) [PMID 29128334]; SRPK1 (BioGRID) [PMID 27684187]; SRRM2 (BioGRID) [PMID 27684187]; STAT6 (BioGRID) [PMID 22863883]; STAU1 (BioGRID) [PMID 27684187]; STIP1 (BioGRID) [PMID 33239621]; STK39 (BioGRID) [PMID 22863883]; TAGLN (IntAct) [PMID 32774160]; TBC1D23 (BioGRID) [PMID 26344197]; TFAP2C (BioGRID) [PMID 35831314]; THOC3 (BioGRID) [PMID 27684187]; THRAP3 (BioGRID) [PMID 27684187].
API5 interacts with TIPARP (BioGRID) [PMID 35439318]; TP53BP1 (IntAct/BioGRID) [PMID 29656893]; TPT1 (BioGRID) [PMID 28846114]; TRIM25 (BioGRID) [PMID 29117863]; TRIM5 (BioGRID) [PMID 35831314]; TRIM67 (BioGRID) [PMID 36215168]; TTI1 (BioGRID) [PMID 26344197]; UPF3A (BioGRID) [PMID 27684187]; WDR5 (BioGRID) [PMID 33022573]; XPNPEP1 (BioGRID) [PMID 22863883]; XRN2 (BioGRID) [PMID 26344197]; YAF2 (BioGRID) [PMID 27684187]; YBX1 (BioGRID) [PMID 27684187]; YWHAE (BioGRID) [PMID 27684187, 35831314]; YWHAG (BioGRID) [PMID 27684187]; YWHAQ (BioGRID) [PMID 27684187, 35831314]; ZBTB38 (BioGRID) [PMID 29490077]; ZNF609 (BioGRID) [PMID 27684187]; ZRANB1 (BioGRID) [PMID 35944360].
API5 is in a complex with ACTB (CORUM) [PMID 17620012]; C1QBP (CORUM) [PMID 17620012]; CKB (CORUM) [PMID 17620012]; DDX39A (CORUM) [PMID 17620012]; EMD (CORUM) [PMID 17620012]; FGF2 (CORUM) [PMID 11075807]; H1-1 (CORUM) [PMID 17620012]; HDGF (CORUM) [PMID 17620012]; HNRNPK (CORUM) [PMID 17620012]; HNRNPL (CORUM) [PMID 17620012]; HNRNPU (CORUM) [PMID 17620012]; ILF3 (CORUM) [PMID 17620012]; IQGAP1 (CORUM) [PMID 17620012]; LEMD3 (CORUM) [PMID 17620012]; LMNB1 (CORUM) [PMID 17620012]; LSM8 (CORUM) [PMID 17620012]; NMI (CORUM) [PMID 17620012]; PDCD4 (CORUM) [PMID 17620012]; RBL2 (CORUM) [PMID 17620012]; SNRPD1 (CORUM) [PMID 17620012]; THRA (CORUM) [PMID 17620012]; YWHAE (CORUM) [PMID 17620012]; YWHAQ (CORUM) [PMID 17620012].